Gene set: golgi-associated vesicle membrane
Species: Homo sapiens
Database: Harmonizome dataset COMPARTMENTS Curated Protein Localization Evidence Scores
Description: The lipid bilayer surrounding a vesicle associated with the Golgi apparatus. (Gene Ontology, GO_0030660)
Set type: cellular component
Association: protein-cellular component associations by integrating evidence from manual literature curation
Measurement: association by literature curation

Genes (38):
SPPL3, SPPL2A, SPPL2B, AFTPH, RASSF9, COPZ1, COPZ2, COPG2, DIPK2A, NCALD, ZDHHC17, SCYL1, AP1G2, COPB2, COPB1, GPHRA, AP1S1, TMED7, TMED2, ITM2B, GPHRB, AP2A1, CSPG5, TICAM2, ZDHHC13,
ARFGAP1, SYNRG, COPA, COPE, ARCN1, GJA1, COPG1, TMED3, PI4KA, CLTB, CLTC, CLTA, CLTCL1
